Organism: Drosophila melanogaster
Source: FlyEnrichr library GO Biological Process GeneRIF Predicted zscore
Set type: genes predicted for the term from their co-expression with genes already linked to it

Genes (26):
pds5, Blm, nito, Set8, Acf, Sas-4, Ran, Nup154, Mgtor, hang, Bap170, CoRest, Sym, ADD1, Nup358, tws, rin, Cenp-C, BubR1, Spc105R, Pcl, Marcal1, Bub1, mu2, rig,
Nup153

Gene set: chromosome segregation (GO:0007059)
